# periventricular stratum of r1BM

Organism: Mus musculus
Source: Enrichr library Allen Brain Atlas
Set type: genes expressed above or below the brain average in a brain structure
Resource: http://www.brain-map.org/

Up-regulated or higher (301):
Abat, ADH1C, Agr3, Ak7, Aldh4a1, Aldh5a1, Allc, Als2, Ampd3, Ankrd24, Ankrd34b, Ankrd6, Antkmt, Aqp1, Arhgap12, Arhgef15, Armc2, Ascc1, Atf7, Atg2b, Atxn7l1, Axl, Bbx, Bcam, C14ORF166,
C14ORF93, C19ORF44, C1ORF189, C1qb, C20ORF96, C2ORF40, C4ORF17, Ca12, Ca14, Ca9, Cab39l, Camp, Carmil3, Castor2, Ccdc125, Ccdc61, Ccdc78, Ccl28, Cct4, Cd3e, Cd74, Cd82, Cdh22, Cdh5, Cdh8,
Cdhr4, Cds2, Cfap100, Cgref1, Chrna5, Chrna7, Clcn5, Cldn1, Clec4n, Cntnap4, Colgalt1, Comtd1, Corin, Crat, Crip3, Gip, Cul4b, Cxcr4, Dbh, Ddx3y, Decr2, Dgat1, Dgka, Dgkq, Dlec1,
Dll1, Dnai3, Dnajc12, Dok2, Drc11, Dsc2, Dtna, Dynlt4, Ece2, Eci1, Egflam, Elavl2, Elovl6, Emx2, En1, Enkur, Eogt, Epas1, Ero1a, Etfb, Fabp1, Fam107a, Fam149a, Fam184a, Fam76b,
Fan1, Fdft1, Fgd5, Fgfr3, Fign, Foxj1, Gabra6, Gad1, Gad2, Gcsh, Gdpd2, Get1, Gfral, Ghrl, Gm2a, Gng5, Got1l1, Gp1bb, Gpc5, Gpld1, Gpr149, Gpr171, Gpr62, Gprc5c, Gucy2c,
Gucy2f, Hdac10, Hdac6, Hk1, Hoxc9, Hsd17b12, Htr1a, Icmt, Idh1, Ift70b, Ift81, Inpp5f, Insig1, Ints8, Iscu, Ism1, Itih3, Kcnh8, Kcnj13, Kcnmb1, Kcp, Kctd8, Kif26a, Klhl1, Krt84,
Lamp3, Lax1, Lctl, Lhfpl3, Lrrc36, Lrrc43, Lrrc46, Manba, Maob, Map4k2, Mapk15, Marchf8, Mastl, Mccc1, Meig1, Mepe, Mmp28, Mrpl35, Mthfd2l, Mvd, Mybph, Naa16, Nagpa, Nbr1, Nfkbil1,
Nhlh2, Nlrc4, Nme1, Nol7, Nsdhl, Nsfl1c, Nubp2, Oat, Odad1, Odad2, OR4C45, Or52d1, Otor, Otp, Oxa1l, P4htm, Parn, Pax3, Pax7, Pbx3, Pbxip1, Pcdh11x, Pdgfrl, Pgam1, Pgrmc2,
Phb1, Plekhg4, Pnma8b, Polr3k, Ppp1r16a, Prmt2, Prpf40b, Psma6, Tns1, Pygo1, Raph1, Rassf8, Rbm3, Rbms3, Rgs5, Rhoc, Rimklb, Rln3, Rnf103, Rnf111, Rnf166, Rnh1, Rpl37a, Rps17, Rragb,
Samd3, Saxo4, Cd36, Scrib, Sec24a, Selenon, Sema3b, Sema6c, Sergef, Serpinb7, Slc10a4, Slc18a2, Slc22a3, Slc24a5, Slc2a1, Slc30a4, Slc32a1, Slc45a2, Slc6a1, Slc6a4, Slc72a1, Slit2, Smad5, Smyd3, Snrpd3,
Snx32, Sox2, Spag16, Spag4, Spag6, Spata18, Spata24, Spg7, Stard4, Steap4, Stk17b, Susd2, Sycp2, TAZ, Tbc1d8b, Tcn2, Tcta, Tekt1, Tgfbr2, Timm17b, Tjp3, Tmco1, Tmem204, Tmem212, Tmem41b,
Tmem47, Tnfsf13, Tnfsf18, Tph2, Trp53, Trpm3, Tspan32, Ttc12, Ttll8, Ttll9, Tubgcp3, Ucn, Umod, Usp19, Vapb, Vcam1, Vit, Vwa3a, Yars2, Zbtb2, Zbtb4, Zdbf2, Zfpm2, ZNF616, ZNF799,
Zscan29

Down-regulated or lower (300):
Ddx46 Mical1 Mgam Fgf6 A1cf Ypel1 Rpl27 Camk1d Igf2bp2 Fabp6 Taf4b Rnf213 Plec Satl1 Dscam OR1I1 Syngr4 Arpp19 C14ORF79 Larp4b Derl2 Rps6kb1 Il36g Ccdc73 Tmem128
Gpr87 Arhgap30 Arid3a Sds Fgg Cgrrf1 Mccc2 Fbxo32 Svbp Mfng Grk1 Fam78a Tmem161b LOC728637 Pfn3 Fam98a Pdss2 Crabp2 C19ORF24 Nol11 Slc12a4 Prr5 Heyl Ccdc157 Mab21l3
Or51f2 Bet1l Limk1 Eif6 Col7a1 Mettl22 Luc7l Zbtb8b Cenpm Twf1 Zpld1 Haus1 Orc4 Mrps18c Pou4f2 Cwf19l1 Mzt1 Egln3 Plpp5 Sowahd Hscb Lhx6 C6ORF15 Riiad1 Vrk2
Pdcd1lg2 Itgam Ung Eif2ak1 C19ORF40 Klk8 Krt7 Eif4ebp2 Tesk2 Large2 Uba1 Gpr20 Hsd17b1 Trdmt1 Klhl10 Il1a Reep4 Commd5 Abca12 Extl3 Usp43 Gpr34 Dnm2 Pacrgl Fbxl20
Tap1 Il17b Trim54 Gmppb Zbtb8a Cd96 Asb10 Ttc8 SERHL2 Ccdc154 Ccr5 Fam110a C14ORF39 Ctsw Gtf2a2 Epo Cidec Cwc15 CYP4A22 Polr2h F2rl1 Orc5 Noc4l Triap1 Icam2
Fbp1 Tor1b Golga4 Cdk20 Ptgr1 APOBEC3B Yipf4 Fcrl1 Lcp2 Ip6k3 Slc17a3 Fbxl18 Osmr Spaca1 Tcap Serpina6 Pros1 Mettl4 Spon2 Rnps1 Adamts13 Fam167b Pdzk1 C1ORF53 Dsc1
Gphb5 Tmem17 Lipm Tbc1d10a Slc23a1 Zfp14 Cpa1 Nanp Clrn1 Cyp39a1 Nek7 Trib2 Tagln2 Cep290 Myo1f Slc30a8 Lenep Il17f Rbm12 Lcn8 Syt5 Parp2 Asb11 Lrrc61 Ccdc9
Gnrhr Cpt1b Trarg1 Cd302 Gna15 Gabra5 Rangrf Tssk2 Vmo1 Bmp2k Gdnf Il31ra OR11L1 Tmem38b ZNF334 Pfas Sost Aadat Ern1 Phtf1 Alpi Get4 Hycc2 Slc50a1 Dcbld1
Atp23 Pkd1l3 Parp9 Il18 Il36b Lyg2 Riok2 Dele1 Lrp4 Kif2c Stxbp2 Ankrd2 Txnrd2 Nt5dc2 Il17rd Plekhf1 Adam2 Fzd1 Sycn Fndc7 Gbp4 Lnx2 Il13 Cdc20 Rnaseh2b
Bcl2l13 Clca2 Scgb1a1 Plxnd1 Syncrip Ift122 Sele C1ORF162 Zbtb10 Krt25 Xpo7 Zcchc24 Zfp36 Gpx6 Apoh Cwc27 Stox1 Dhx32 F10 Nadsyn1 C15ORF48 Haus7 Nmi Cstf2t Pop1
Thbs1 Ccs Ly96 Or52b2 Jam2 Reep6 C1ORF123 Sack1e Yipf7 Rcc1 Crlf1 Cdca5 Smc5 Scn3a Clhc1 Ace2 Clca1 Usp1 Cdkl3 Guca2b Nudt13 Ftsj1 Vma22 Npl Tmcc3
Dctpp1 Zscan20 Nxnl1 Zwilch Tec Vps54 Sfxn2 Unc93a Itprid1 Oxgr1 Tcl1 DEFB116 Mrgprx1 Apof Ripk1 AIM1 Rpap2 Hs2st1 Sec14l3 Lrrc66 Zdhhc4 Mtmr2 Dmrt1 Tbx19 Esrp2
